Gene set: Permanent neonatal diabetes mellitus ORPHA:99885
Species: Homo sapiens
Database: Enrichr library Orphanet Augmented 2021
Set type: genes associated with a disease
Resource: http://www.orphadata.org/

Genes (104):
- ABCC8 (ATP binding cassette subfamily C member 8)
- ABLIM2 (actin binding LIM protein family member 2)
- ACTL6B (actin like 6B)
- ADCY5 (adenylate cyclase 5)
- ADGRA1 (adhesion G protein-coupled receptor A1)
- AKAIN1 (A-kinase anchor inhibitor 1)
- APLP1 (amyloid beta precursor like protein 1)
- BRSK2 (BR serine/threonine kinase 2)
- BSN (bassoon presynaptic cytomatrix protein)
- C2orf72 (chromosome 2 open reading frame 72)
- CACNA1B (calcium voltage-gated channel subunit alpha1 B)
- CACNA1H (calcium voltage-gated channel subunit alpha1 H)
- CALY (calcyon neuron specific vesicular protein)
- CAMK2B (calcium/calmodulin dependent protein kinase II beta)
- CAMSAP3 (calmodulin regulated spectrin associated protein family member 3)
- CASR (calcium sensing receptor)
- CCDC92B (coiled-coil domain containing 92B)
- CDH22 (cadherin 22)
- CDK5R2 (cyclin dependent kinase 5 regulatory subunit 2)
- CELA3A (chymotrypsin like elastase 3A)
- CELF3 (CUGBP Elav-like family member 3)
- CFC1 (cryptic, EGF-CFC family member 1)
- CHDH (choline dehydrogenase)
- CHGA (chromogranin A)
- CHGB (chromogranin B)
- CPA1 (carboxypeptidase A1)
- CPE (carboxypeptidase E)
- CPLX1 (complexin 1)
- CPLX2 (complexin 2)
- CRYBA2 (crystallin beta A2)
- CTNND2 (catenin delta 2)
- CTRB1 (chymotrypsinogen B1)
- DSCAML1 (DS cell adhesion molecule like 1)
- DUSP26 (dual specificity phosphatase 26)
- EEF1A2 (eukaryotic translation elongation factor 1 alpha 2)
- ENTREP2 (endosomal transmembrane epsin interactor 2)
- EPHA8 (EPH receptor A8)
- FEV (FEV transcription factor, ETS family member)
- GAD2 (glutamate decarboxylase 2)
- GCG (glucagon)
- GCK (glucokinase)
- GNAO1 (G protein subunit alpha o1)
- GPR119 (G protein-coupled receptor 119)
- GPR142 (G protein-coupled receptor 142)
- GPR148 (G protein-coupled receptor 148)
- HCN4 (hyperpolarization activated cyclic nucleotide gated potassium channel 4)
- HID1 (HID1 domain containing)
- HMGCLL1 (3-hydroxy-3-methylglutaryl-CoA lyase like 1)
- HS6ST3 (heparan sulfate 6-O-sulfotransferase 3)
- INS (insulin)
- INSM1 (INSM transcriptional repressor 1)
- KCNB2 (potassium voltage-gated channel subfamily B member 2)
- KCNC1 (potassium voltage-gated channel subfamily C member 1)
- KCNJ11 (potassium inwardly rectifying channel subfamily J member 11)
- KCNK16 (potassium two pore domain channel subfamily K member 16)
- KCNQ2 (potassium voltage-gated channel subfamily Q member 2)
- KIF12 (kinesin family member 12)
- KIF1A (kinesin family member 1A)
- LINGO1 (leucine rich repeat and Ig domain containing 1)
- MAPK4 (mitogen-activated protein kinase 4)
- MAPK8IP2 (mitogen-activated protein kinase 8 interacting protein 2)
- MCF2L (MCF.2 cell line derived transforming sequence like)
- MLXIPL (MLX interacting protein like)
- MYT1 (myelin transcription factor 1)
- NALF2 (NALCN channel auxiliary factor 2)
- NOL4 (nucleolar protein 4)
- OGDHL (oxoglutarate dehydrogenase L)
- PCP4 (Purkinje cell protein 4)
- PDIA2 (protein disulfide isomerase family A member 2)
- PDX1 (pancreatic and duodenal homeobox 1)
- PNLIP (pancreatic lipase)
- PPP1R1A (protein phosphatase 1 regulatory inhibitor subunit 1A)
- PPY (pancreatic polypeptide)
- PRR36 (proline rich 36)
- RFX6 (regulatory factor X6)
- RGS11 (regulator of G protein signaling 11)
- RIMBP2 (RIMS binding protein 2)
- RIMKLA (ribosomal modification protein rimK like family member A)
- SCGN (secretagogin, EF-hand calcium binding protein)
- SCRT1 (scratch family transcriptional repressor 1)
- SH3GL2 (SH3 domain containing GRB2 like 2, endophilin A1)
- SHC2 (SHC adaptor protein 2)
- SLC8A2 (solute carrier family 8 member A2)
- SNAP91 (synaptosome associated protein 91)
- SOWAHA (sosondowah ankyrin repeat domain family member A)
- SPTBN4 (spectrin beta, non-erythrocytic 4)
- SRCIN1 (SRC kinase signaling inhibitor 1)
- SST (somatostatin)
- ST8SIA3 (ST8 alpha-N-acetyl-neuraminide alpha-2,8-sialyltransferase 3)
- STAT3 (signal transducer and activator of transcription 3)
- SYP (synaptophysin)
- SYT13 (synaptotagmin 13)
- SYT4 (synaptotagmin 4)
- SYT7 (synaptotagmin 7)
- TMEM151A (transmembrane protein 151A)
- TMEM179 (transmembrane protein 179)
- TMEM196 (transmembrane protein 196)
- TMEM59L (transmembrane protein 59 like)
- TTBK1 (tau tubulin kinase 1)
- TTR (transthyretin)
- UBE2QL1 (ubiquitin conjugating enzyme E2 QL1)
- USH1C (USH1 protein network component harmonin)
- VWA5B2 (von Willebrand factor A domain containing 5B2)
- WNK2 (WNK lysine deficient protein kinase 2)
